Organism: Homo sapiens
Source: Harmonizome dataset HMDB Metabolites of Enzymes
Set type: metabolite
Association: protein-metabolite associations by manual literature curation
Measurement: association by literature curation

Genes (34):
CES1, LIPA, LIPE, PNLIPRP1, MOGAT1, CPT1B, PNLIP, PNPLA3, LIPC, SLC27A1, LIPG, MGLL, DGAT2, P4HB, CPT2, LIPF, DGAT1, LPL, PNPLA4, MTTP, APOC3, APOE, APOA4, CEL, APOA5,
APOB, APOA1, PNLIPRP2, PLB1, CPT1A, CD36, MOGAT3, MOGAT2, CETP

Gene list: TG(14:1(9Z)/20:5(5Z,8Z,11Z,14Z,17Z)/22:1(13Z))
Link: http://www.hmdb.ca/metabolites/HMDB48328
